GO term: protein retention in ER lumen
Species: Candida albicans SC5314
Database: Gene Ontology annotations
Description: The retention in the endoplasmic reticulum (ER) lumen of soluble resident proteins. Sorting receptors retrieve proteins with ER localization signals, such as KDEL and HDEL sequences or some transmembrane domains, that have escaped to the cis-Golgi network and return them to the ER. Abnormally folded proteins and unassembled subunits are also selectively retained in the ER.
Identifier: GO:0006621
Parent terms: is a maintenance of protein localization in endoplasmic reticulum
Aspect: biological process
Evidence codes: IBA biological aspect of ancestor; IEA electronic annotation

Genes annotated directly (4):
- CAALFM_C205290CA (uncharacterized protein): involved in, IBA
- CAALFM_C402460WA (uncharacterized protein): acts upstream of or within, IEA | involved in, IBA
- CAALFM_C703800WA (protein retreival receptor): involved in, IBA
- EMP24 (Emp24p): involved in, IBA
